Organism: Candida albicans SC5314
Source: Gene Ontology annotations
Aspect: biological process
Evidence codes: IBA biological aspect of ancestor; IEA electronic annotation; IMP mutant phenotype; ISS sequence or structural similarity

Genes annotated directly (4):
- CSM3 (Csm3p): acts upstream of or within, IEA | involved in, IBA
- GIN1 (chromatin-modulating protein): acts upstream of or within, IMP PMID:17182857; ISS PMID:17182857
- YBL053 (Ybl053p): involved in, IBA
- DDC1 (Ddc1p): involved in, IBA

Further genes annotated to more specific terms (10):
BMH1, CAALFM_C208380CA, CAALFM_C402700WA, CAALFM_C600540WA, CDC6, MEC1, MEC3, ORC1, RAD53, RFC2

GO term: DNA replication checkpoint signaling
A signal transduction process that contributes to a DNA replication checkpoint, that prevents the initiation of nuclear division until DNA replication is complete, thereby ensuring that progeny inherit a full complement of the genome.
Identifier: GO:0000076
Synonyms: DNA replication checkpoint; signal transduction involved in DNA replication checkpoint
Parent terms: is a DNA integrity checkpoint signaling
Child terms with annotated genes: mitotic DNA replication checkpoint signaling (12); meiotic G2/MI DNA replication checkpoint signaling (2)
